Organism: Homo sapiens
Source: Probes & Drugs

Targets (5):
- PIK3CA (phosphatidylinositol-4,5-bisphosphate 3-kinase catalytic subunit alpha): biochemical pActivity 7.92
- PIK3CG (phosphatidylinositol-4,5-bisphosphate 3-kinase catalytic subunit gamma): biochemical pActivity 7.26
- PLK1 (polo like kinase 1): biochemical pActivity 5.82
- PLK2 (polo like kinase 2): biochemical pActivity 5.55
- PLK3 (polo like kinase 3): biochemical pActivity 5.52

Compound: WORTMANNIN
